Dapaa
Caenorhabditis elegans, Alliance of Genome Resources curated wild-type expression

Embryonic cell of pedigree Dapaa.

Identifier: WBbt:0006344
Parent terms: is a body wall muscle cell from D lineage; is a embryonic cell; is a VLL muscle

Genes expressed here (4):
- hlh-1 (Myoblast determination protein 1 homolog): (Nematoda Life Stage, RNA in situ) PMID:7607073
- pes-1 (Forkhead box protein pes-1): (Nematoda Life Stage, in situ reporter) PMID:8162851
- pha-1 (F-box domain-containing protein;FTH domain-containing protein): (Nematoda Life Stage, in situ reporter) PMID:7607088
- fkh-2 (Forkhead box protein fkh-2): (Nematoda Life Stage, in situ reporter) PMID:11044397
